Organism: Mus musculus
Source: DoRothEA, low-confidence levels D and E
Confidence scale: A (highest, curated) to E (lowest, predicted from motifs or co-expression)

Confidence E, positive mode of regulation (689):
1700102P08Rik, 2310033P09Rik, 6820408C15Rik, Aaas, Aars2, Abca7, Abcb6, Abcb8, Abcc10, Abcc5, Abcd4, Abhd2, Acadvl, Acap3, Acd, Acin1, Acox1, Acsf3, Acyp1, Adck1, Adck5, Agap3, Aip, Ajm1, Ak1,
Akap8l, Akt2, Ampd2, Ankle1, Ankrd13b, Ankrd13d, Ankrd23, Anks3, Ankzf1, Ano8, Anxa7, Aopep, Ap1g2, Ap2a2, Ap4b1, Ap4m1, Apba3, Arhgap33, Arhgap9, Arhgef33, Arl6ip4, Asic3, Atat1, Atg16l2, Atg4b,
Atmin, Atp13a1, Atpaf2, Atxn1l, Atxn2l, Atxn7l2, Aup1, Axin1, B020011L13Rik, Bacc1, Banp, Bbs5, Bcl2l13, Bco2, Bcs1l, Bglap, Bglap2, Bglap3, Brd8, Brd8dc, Brf1, Bricd5, Btbd2, C2cd3, Cabp7,
Cacnb3, Cad, Camkmt, Capn10, Cars2, Catsper3, Catsperh, Cbfa2t2, Cc2d1a, Ccdc116, Ccdc120, Ccdc154, Ccdc159, Ccdc167, Ccdc17, Ccdc22, Ccdc24, Ccdc30, Ccdc34, Ccdc61, Ccdc78, Ccdc81, Cchcr1, Ccna2, Ccnl2,
Ccs, Cct6b, Cdc16, Cdc26, Cdk10, Cdk11b, Cdk18, Cdk20, Cdk5rap3, Cdrt4, Cenpt, Cep131, Cep164, Cep43, Cfap298, Cfap44, Cfdp1, Chchd6, Chek2, Chkb, Chtf18, Chtop, Ciao3, Clasrp, Cldn15,
Clk2, Clk3, Cmtm1, Cnot3, Cntrob, Cog7, Col27a1, Colgalt1, Commd3, Cops7b, Cpne1, Cpt1b, Cpt1c, Creld1, Creld2, Crip3, Crocc, Crygs, Csad, Csnk1a1, Ctbp1, Ctu1, Cuzd1, Cxxc1, Cyhr1,
Cyth2, Czib, D5Ertd579e, Daxx, Dazap1, Dazap2, Ddrgk1, Ddt, Ddx11, Ddx19a, Ddx19b, Ddx24, Ddx56, Deaf1, Dele1, Dennd4b, Dennd6b, Dffb, Dgat1, Dgkq, Dgkz, Dhps, Dhx34, Dlg4, Dmap1,
Dmpk, Dna2, Dnah17, Dnaja3, Dnajb2, Dnajc17, Dnajc9, Dnase1, Dnase1l2, Doc2a, Dpagt1, Dph7, Dtx2, Dtx3, Dtymk, Dut, Dvl1, Dvl2, Dxo, E2f5, E4f1, Echdc2, Eed, Eef1d, Egfl8,
Eif2b5, Eif2d, Elmod3, Elp1, Emc9, Engase, Enkd1, Eno2, Entpd6, Entr1, Entrep3, Epor, Ercc1, Ercc2, Ercc3, Ezh1, Faah, Fam167b, Fam193b, Fam98c, Fancg, Fastk, Fastkd1, Fbf1, Fcsk,
Fdx2, Fgf17, Fhip2b, Fkbp2, Fkbp4, Flrt1, Gabbr1, Gale, Galt, Gatd1, Gdi1, Gdpd3, Gga1, Gga3, Gmppa, Gnrh1, Golga3, Gps2, Gpsm1, Gripap1, Gsdmd, Gtf3c1, Gtf3c5, Gtpbp3, H2bc14,
Haghl, Haus2, Haus5, Hcn3, Hdac1, Hdac10, Hdac6, Hemk1, Hemk2, Hexd, Hinfp, Hmbox1, Hook2, Hp1bp3, Hsd17b1, Hsd17b7, Hsf4, Hspa1a, Hspa1b, Htra2, Ift172, Ift20, Ift27, Ift43, Ighmbp2,
Ikbkb, Ing5, Ino80e, Inpp5e, Inpp5j, Ints1, Ints11, Ints3, Ints9, Irf3, Irf4, Irf7, Isoc2a, Isoc2b, Kat2a, Kctd13, Kctd17, Klc1, Klc2, Klc4, Kmt5c, Kptn, Kri1, Ksr1, Kyat1,
L3mbtl2, Lancl2, Ldlrap1, Leap2, Lemd2, Lime1, Lin7b, Lman2l, Lpcat4, Lpin3, Lrrc14, Lrrc37a, Lrrc45, Lrsam1, Lsm7, Luc7l, Luc7l3, Lyg1, Lztr1, Mamdc4, Map2k2, Map3k10, Mapre3, Mast2, Matcap1,
Max, Mbd1, Mbd3, Mboat7, Mcrip1, Mcrip2, Med24, Mef2b, Men1, Mettl17, Mettl25b, Mettl26, Mettl3, Mib2, Miga2, Mindy4, Mitd1, Mllt6, Mms19, Moap1, Mob2, Mob3c, Mov10, Mroh6, Mrpl38,
Mrpl43, Mrpl46, Mrpl48, Mrpl52, Mrps25, Mrps31, Mrps5, Msantd1, Msantd2, Mss51, Mtg1, Mus81, Mutyh, Mypop, Mzf1, Naa10, Nadsyn1, Nagk, Nap1l4, Napsa, Narf, Nat9, Nbeal2, Ncdn, Ndufa13,
Nek8, Nelfa, Nelfcd, Nfrkb, Nisch, Nit1, Nme3, Nol12, Nol3, Npdc1, Nprl2, Nprl3, Nsun6, Nudt9, Nxf1, Odad1, Odad3, Ofd1, Ogg1, Osbpl7, P3h4, Pabpc1l, Pacs2, Pagr1a, Pagr1b,
Pan2, Pank4, Parp10, Parp6, Paxx, Pbld1, Pbld2, Pbx2, Pced1a, Pcgf1, Pcid2, Pcp2, Pcsk4, Pex6, Pgap2, Pgghg, Phc1, Phkg2, Phpt1, Phykpl, Pidd1, Pla2g4b, Plcb3, Plekhj1, Plekhn1,
Plpp5, Plppr2, Plxna3, Pnkp, Pnpla6, Pold1, Polg2, Poll, Polm, Polr2h, Pomgnt1, Pomt1, Pomt2, Ppm1n, Ppp1r13l, Ppp1r37, Ppp2r2d, Ppp2r3d, Ppp2r5b, Ppp6r2, Ppt2, Prkrip1, Prom2, Proz, Prpf39,
Prpf40b, Prpsap1, Prr14, Prss53, Psme2, Psme2b, Pspn, Ptch2, Ptdss2, Ptov1, Ptpn11, Pycr2, Pyroxd2, Qrich2, Qtrt1, R3hdm2, Rab24, Rabl2, Rad52, Rad9a, Ranbp10, Rangap1, Rassf1, Rbck1, Rbfa,
Rbm10, Rbm14, Rbm19, Rbm39, Rbm4b, Rbm5, Rbm6, Rccd1, Rce1, Recql4, Recql5, Rexo4, Rfng, Rfxank, Rgl2, Rhot2, Rhpn1, Ring1, Rnase10, Rnaseh2c, Rnf215, Rnf44, Rogdi, Rpl35, Rpusd3,
Rsad1, Rsrp1, Safb, Safb2, Samd10, Scrib, Scx, Sema4f, Setd4, Sfi1, Sgsm2, Sgsm3, Sh2b1, Sh3glb2, Sharpin, Shfl, Sigirr, Sipa1l3, Siral2, Sirt2, Skic2, Slc15a2, Slc23a3, Slc25a37, Slc26a6,
Slc35e2, Slc37a4, Slc39a5, Slc4a2, Slc68a1, Slc75a1, Slc7a9, Slx4, Smarcd3, Smg5, Smg9, Smpd4, Smyd2, Snrnp70, Sort1, Spata33, Spice1, Spin2d, Spin2e, Spin2f, Spin2g, Spout1, Sprn, Srrt, Srsf1,
Srsf7, Ssbp4, Ssty1, Ssty2, Stard3, Stat6, Stk11ip, Stk25, Stk36, Stx16, Stx1a, Styxl1, Sugp1, Sult5a1, Supt7l, Sympk, Syngap1, Taf4, Tarbp2, Tardbp, Taz, Tbc1d17, Tbc1d24, Tbcd, Tbx19,
Tbx6, Tcirg1, Tepsin, Tfap2e, Tfap4, Thada, Thap2, Thap3, Thoc1, Thoc5, Thop1, Tial1, Tjap1, Tmcc2, Tmem120b, Tmem145, Tmem161a, Tmem170, Tmem175, Tmem205, Tmem221, Tmem234, Tmem39b, Tmem42, Tmem63a,
Tmem79, Tmem81, Tmem87a, Tmem94, Tnfrsf14, Tnfrsf25, Tonsl, Top1mt, Tpra1, Tra2a, Traf2, Trappc5, Trim7, Trmt1, Trmt2a, Trmu, Tro, Tsacc, Tsen54, Tsnaxip1, Ttc14, Ttc21a, Ttll4, Tubgcp6, Tyk2,
U2af2, Ube2g2, Ubqln4, Ubqlnl, Uckl1, Unc119, Unc45a, Unk, Upf3b, Uqcc1, Uqcc2, Usp21, Usp35, Utp6, Vars2, Vill, Vps16, Vps28, Vps8, Vrk3, Washc5, Wdr13, Wdr27, Wdr59, Wdr6,
Wdr73, Wdr83, Whrn, Wrap73, Wrnip1, Xkr6, Xrcc3, Yeats2, Yjefn3, Zbtb12, Zbtb17, Zbtb48, Zcchc8, Zdhhc14, Zdhhc16, Zdhhc8, Zfand2b, Zfp13, Zfp141, Zfp248, Zfp276, Zfp341, Zfp346, Zfp367, Zfp386,
Zfp444, Zfp511, Zfp523, Zfp558, Zfp629, Zfp638, Zfp647, Zfp691, Zfp719, Zfyve19, Zglp1, Zmynd10, Zmynd19, Zswim7

Transcription factor: Zfp692 (zinc finger protein 692)
